Organism: Homo sapiens
Source: Enrichr library Rummagene kinases
Set type: gene sets mined from supplementary tables of open-access papers
Resource: https://rummagene.com/

Genes (14):
PDGFRB, PIK3CA, PIK3R1, PREX2, PTCH1, PTEN, PTK2, PTPN11, RAD50, RAF1, RB1, RBM10, RET, RICTOR

Gene list: PMC8805254-12916 2022 2245 MOESM2 ESM.docx-0-PDGFRA PDGFRA
Study: PMC8805254
